Organism: Xenopus laevis
Source: Gene Ontology annotations
Aspect: molecular function
Further genes annotated only to more specific terms: 560
Evidence codes: IEA electronic annotation

Genes annotated directly: enables, IEA (7):
sfxn1.L, sfxn2.S, sfxn3.L, sfxn4.L, sfxn5.L, slc5a5.L, slc5a6.L

GO term: monoatomic ion transmembrane transporter activity
Enables the transfer of an ion from one side of a membrane to the other.
Identifier: GO:0015075
Synonyms: ion transporter activity
Parent terms: is a transmembrane transporter activity
Child terms with annotated genes: monoatomic ion channel activity (315); monoatomic cation transmembrane transporter activity (470); monoatomic anion transmembrane transporter activity (72); active monoatomic ion transmembrane transporter activity (83)
